GO term: alcohol-forming very long-chain fatty acyl-CoA reductase (NADP+) activity
Species: Danio rerio
Database: Gene Ontology annotations
Description: Catalysis of the reaction: a very long-chain fatty acyl-CoA + 2 NADPH + 2 H+ = a very long-chain primary fatty alcohol + 2 NADP+ + CoA.
Identifier: GO:0080019
Synonyms: fatty acyl CoA reductase (alcohol-forming) activity; fatty acyl-CoA reductase (alcohol-forming) activity
Parent terms: is a oxidoreductase activity, acting on the aldehyde or oxo group of donors, NAD or NADP as acceptor
Aspect: molecular function
Evidence codes: IBA biological aspect of ancestor; IEA electronic annotation

Genes annotated directly (2):
- far1 (fatty acyl-CoA reductase 1): enables, IEA
- si:dkey-97m3.1 (si:dkey-97m3.1): enables, IEA; IBA
